Kinase: MST1R (macrophage stimulating 1 receptor)
Species: Homo sapiens
Database: KEA3, prePPI library
Content: binding partners predicted by PrePPI

Interacting proteins (183):
ADRB2, AKT1, ALK, AP2A1, AP2A2, APP, AURKA, B2M, BCAR1, BCL2L1, BCR, BLK, BRCA1, CAPN1, CBL, CCL22, CCL4, CCNA2, CCND1, CD28, CD8A, CDK1, CDK2, CDK4, CDK6,
CRISP1, CSF1R, CSK, CSNK2A1, CTNNB1, DCLK1, DDR1, DDX3X, EGFR, ENO1, EP300, EPHA1, EPHA10, EPHA2, EPHA3, EPHA5, EPHA6, EPHA8, EPHB1, EPHB2, EPHB4, EPHB6, EPOR, ERBB2, ERBB3,
ERBB4, ESR1, FES, FGFR1, FGFR2, FGFR3, FGFR4, FGR, FN1, FRK, FURIN, FYN, GAB1, GLRA1, GRB2, GRB7, GSK3A, GSK3B, GUCY2C, HCK, HCLS1, HRAS, HSP90AA1, HSPA8, HYAL2,
IGF1R, IGSF8, ILK, INPPL1, INSR, INSRR, IRAK1, IRAK3, IRF7, IRS1, IRS2, ITGA4, ITK, JAK2, KDM6B, KDR, KIT, LCK, LILRB1, LTK, LYN, MAP3K10, MAP3K11, MAPK3, MATK,
MERTK, MET, MINK1, MST1, MST1R, MYC, NCK1, NFKB1, NFKBIA, NOTCH1, NRAS, NTRK1, NTRK3, PAK1, PDGFRA, PDGFRB, PIK3R1, PKDREJ, PKM, PKN3, PLCG1, PLK1, PLXNB1, PLXNB2, PLXNB3,
POMK, PPP1CA, PRKCA, PRKCD, PSKH1, PTK2, PTK2B, PTK6, PTPN11, PTPRF, RAB25, RAC2, RALA, RELA, RET, ROR1, ROR2, ROS1, RPS6KA4, RPS6KB1, SFN, SHC1, SLC33A1, SMAD3, SOCS1,
SOCS3, SPTBN4, SRC, SRMS, STAT1, STAT3, STK36, STUB1, SYK, TEC, TEK, TEX15, TGFBR1, TIE1, TNK1, TNK2, TP53, TRIB3, TRIM28, TYRO3, UNC13D, VCAM1, YES1, YWHAB, YWHAE,
YWHAG, YWHAH, YWHAQ, YWHAZ, ZAN, ZAP70, ZP2, ZP4
